# granulomatous disease, chronic, autosomal recessive, 5

Organism: Homo sapiens
Source: GenCC gene-disease validity submissions

Genes (1):
- CYBC1 (cytochrome b-245 chaperone 1): strong (autosomal recessive, Labcorp Genetics (formerly Invitae)) PMID:28351984 PMID:28600779

Identifier: MONDO:0030066
